# regulation of mitochondrial membrane permeability involved in apoptotic process

Organism: Homo sapiens
Source: miEAA, miRPathDB GO Biological process mature

microRNAs (22):
hsa-miR-26a-5p, hsa-miR-513a-3p, hsa-miR-29b-3p, hsa-miR-429, hsa-miR-30a-3p, hsa-miR-15a-5p, hsa-miR-3606-3p, hsa-miR-125a-5p, hsa-miR-29a-3p, hsa-miR-214-3p, hsa-miR-27a-3p, hsa-miR-30a-5p, hsa-miR-513c-3p, hsa-miR-34a-5p, hsa-miR-221-3p, hsa-miR-205-5p, hsa-miR-193a-3p, hsa-miR-30e-3p, hsa-miR-21-5p, hsa-miR-92a-2-5p, hsa-miR-33b-5p, hsa-miR-148a-3p
